# adrenoleukodystrophy

Organism: Drosophila melanogaster
Source: Alliance of Genome Resources disease annotations
Evidence codes: IEA electronic annotation

A leukodystrophy that disrupts the breakdown of very-long-chain fatty acids resulting in progressive brain damage, failure of the adrenal glands and eventually death.

Associated genes (6):
- Abcd1 (ATP binding cassette subfamily D member 1): implicated, CEA (P{TRiP.HMS02382}unspecified) PMID:29739804 | implicated via orthology, IEA based on ABCD1 (Hsa), Abcd1 (Mmu), PXA1 (Sce), PXA2 (Sce), abcd1 (Dre; IEA based on ABCD1 (Hsa)
- Abcd3 (ATP binding cassette subfamily D member 3): implicated via orthology, IEA based on PXA1 (Sce)
- bgm (bubblegum): implicated, CEA (P{lacW}bgm<1>) PMID:29739804; CEA (P{lacW}bgm<1>|hll<1>) PMID:26893370; CEA (P{lacW}bgm<1>|Df(2L)b87e25) PMID:26893370 | marker via orthology, IEA based on ACSBG1 (Hsa) | implicated via orthology, IEA based on Acsbg1 (Mmu)
- Elovl7 (ELOVL fatty acid elongase 7): implicated, CEA (P{TRiP.HMC03112}unspecified) PMID:29739804; CEA (P{GD16713}unspecified) PMID:29739804
- hll (heimdall): implicated, CEA (hll<1>) PMID:29739804; CEA (P{lacW}bgm<1>|hll<1>) PMID:26893370 | marker via orthology, IEA based on ACSBG1 (Hsa) | implicated via orthology, IEA based on Acsbg1 (Mmu)
- Timp (Tissue inhibitor of metalloproteases): marker via orthology, IEA based on TIMP1 (Hsa)

Further genes annotated to more specific terms (5):
ACOX1, Acox57D-p, Pex5, Acox57D-d, CG4586

Identifier: DOID:10588
Synonyms: Addison disease and cerebral sclerosis; ALD; ALD (adrenoleukodystrophy); Bronze Schilder disease; diffuse sclerosis; Encephalitis periaxialis concentrica
Parent terms: is a X-linked recessive disease; is a leukodystrophy; is a Metabolic Brain Diseases, Inborn; is a X-Linked Intellectual Developmental Disorders; is a Adrenal Insufficiency; is a peroxisomal disease
Child terms with annotated genes: peroxisomal acyl-CoA oxidase deficiency (4); peroxisome biogenesis disorder 2B (1)
